nitric oxide transmembrane transporter activity
Bos taurus, Gene Ontology annotations

Enables the transfer of nitric oxide, nitrogen monoxide, from one side of a membrane to the other.

Identifier: GO:0030184
Parent terms: is a transmembrane transporter activity
Aspect: molecular function
Evidence codes: IEA electronic annotation; ISS sequence or structural similarity

Genes annotated directly (2):
- A0AAF6YHR7: enables, IEA
- AQP1 (aquaporin 1): enables, ISS
